Organism: Homo sapiens
Source: KEA3, Cheng.KSIN library
Content: kinase-substrate interactions compiled by Cheng and colleagues

Substrates (100):
ANXA11, ARIH2, BCL3, BRCA1, CAMKK1, CBL, CDK2AP1, CELF1, CENPS, CSDC2, CSDE1, CSRP3, CTBP1, CTTN, DDX19B, DDX25, DDX4, EIF4A3, EIF4B, EIF4ENIF1, EP400, ETF1, ETS1, EXOSC5, FAAP24,
FOXF1, FOXN2, GAPDH, GPBP1, HLCS, HNRNPK, HSFX1, ID4, IRF3, KDM4C, KDM5D, KHDRBS1, LIG1, MBNL3, MCM7, MDM4, MIS18BP1, MTA1, NEUROD1, NFATC3, NFATC4, NOL7, NUCLEOLIN, NUP133, NUP35,
ORC1, ORC4, OTUD7B, PDCD2, PDCD5, PELP1, PHB2, PKM, PKNOX1, POLD4, POLR1C, PPP1R13L, PPP2R5A, PRDX1, PRKAR1A, PSMC3, QKI, RASSF1, RB1, RBBP9, RBL1, RBL2, RPA2, RPA4, RUNX3,
RUVBL1, RUVBL2, SF3B1, SMAD3, SMAD4, SMARCC2, SNUPN, SPAG7, SRA1, STON1, TCF3, UBB, UBTF, UBXN1, VHL, WDR77, XPO1, XRCC1, ZBED1, ZBTB44, ZIC4, ZMYM3, ZNF184, ZNF221, ZNF606

Kinase: CDK4 (cyclin dependent kinase 4)
